keratoconus 1
Homo sapiens, GenCC gene-disease validity submissions

Identifier: MONDO:0007851

Genes (1):
- VSX1 (visual system homeobox 1): limited (unknown, Labcorp Genetics (formerly Invitae)) PMID:19956409 PMID:21365019; limited (autosomal dominant, Laboratory for Molecular Medicine); limited (autosomal dominant, G2P); moderate (autosomal dominant, PanelApp Australia) PMID:11978762 PMID:25963163
